myofibrillar myopathy 7
Homo sapiens, GenCC gene-disease validity submissions

Identifier: MONDO:0014922

Genes (1):
- KY (kyphoscoliosis peptidase): moderate (autosomal recessive, Ambry Genetics); strong (autosomal recessive, Labcorp Genetics (formerly Invitae)) PMID:11136708 PMID:27484770; strong (autosomal recessive, PanelApp Australia) PMID:11136708 PMID:27484770
